# TGIF1 (TGFB induced factor homeobox 1)

Organism: Homo sapiens
Source: ChEA3 tissue library, upper GI
Content: genes co-expressed with the factor in samples of this tissue

Co-expressed genes (300):
RGS18, CD4, RP11-220D10.1, RP4-725G10.3, RPL27A, EEF1DP7, RP11-436H11.1, LHX2, BBC3, TMEM170B, RPL23AP17, LY86, HMGB1P31, PGGT1BP1, RP11-26H16.4, CTD-2015B23.2, PROS2P, ANKRD26P4, CPNE9, RP11-129H15.4, AC007325.3, AC023491.1, TGM7, RP4-781L3.1, NPIPB8,
BMPR1AP1, OR7E106P, PPP1R14D, PARVG, RP11-122G18.9, NLRP6, MPV17L2, NPM1P51, TAS1R1, SUB1P1, TCEANC, SETP11, HNRNPKP2, RP5-836E8.1, RP11-2G17.1, SLC2A3, RPTN, CLEC10A, TMSB4Y, CTD-2554C21.1, CEACAM4, LILRB3, PITX2, MROH7-TTC4, NCF1C,
HNRNPCP6, RPL27AP8, NSUN7, RPL23AP41, RP11-231N9.1, HSPD1P10, NLRC4, ARHGEF6, CSF2RB, RPL23AP37, SV2B, SIGLEC12, TLDC2, HOXA3, RP3-384D21.2, CCL3L3, FCRLB, HERC2P10, ALG1L13P, CASP1, DNAJB1P1, RP11-395C3.1, GAL3ST3, CLDN16, ZNF257,
RUMY1, VMAC, IL18RAP, IPO7P1, PAQR9, AC006960.5, RP11-488C13.1, FAM78A, CKS1BP7, ARL11, PRDM8, TPT1, RP11-540D14.8, SLC43A1, RPS6P16, LY75-CD302, MRAS, HSP90AB2P, PKIB, RP11-215A21.2, RP4-775C13.1, CD14, BSND, CCL3L1, MYO1F,
RP3-425C14.6, EVI2A, RP11-514O12.4, KCNG3, ADAM5, TRH, OXSM, H3C4, SAMD1, RP5-877J2.1, RP11-477G18.1, JAML, RPS25, ZC3H11B, C9orf72, HLA-DPB1, SLC43A3, RP11-232L2.1, PHF21B, IL24, CTD-2207O23.10, GADD45B, PDCD6IPP1, ZNF182, RP3-477M7.5,
RP11-796G6.1, RPL26P31, RP3-432I18.1, HLA-DQB1, RP11-640N20.6, LRRC34, GABRG3, RP11-160H12.3, SSX5, ZRANB3, STARD8, HNRNPA1P3, TERF2IP, KLF17, NSRP1P1, BANF2, BNIP3P28, RPL21P5, AP000857.2, AC005014.5, RP11-359H18.2, SERPINB9, COMMD8, CNPY3, MAGI2,
RP11-226L15.1, RP11-115N12.1, RP11-1396O13.1, OR7E129P, DPY19L1P2, RAD9A, NIFKP1, RPLP1P13, RP11-255M6.1, MS4A6A, CCL3, MTMR1, RP11-713C19.2, SYTL3, FYB1, FAUP1, SYP, RP11-613M10.9, TBX5, CCT6A2P, NOAZFP, RPL5P31, CTC-554D6.1, BTF3L4, SETP17,
RP11-254A17.1, IL18R1, RP11-432M8.18, RP11-7F18.1, FZD1, KLHL2P1, MS4A4A, LAMC3, HNRNPA1P42, CREBRF, RPL31, SLC51B, AC009065.1, CTRL, SCX, ZNF195, TLR8, EEF1A1P3, CXorf38, SOWAHD, CTD-2207L17.1, H2AC25, THAP2, SUGT1P2, PPM1D,
TOB1, RP11-568J23.1, RPL30P15, RUMY2, CTC-308K20.4, JAZF1, H2BC21, BATF3, RPL12P19, MEMO1P3, CHRNA5, GNLY, ZNF766, RP11-267J23.1, RPL30P2, GAPDHP74, SUMO1P1, ZNF446, MRGPRX1, RP11-144L1.8, DSTNP2, DDX50P1, YTHDC1, RP11-15J10.8, ATP6V1C2,
C14orf39, TNFRSF10D, RP11-71H17.1, SGO1P2, PLXNA3, PIGCP1, SPDYE10, RPS2P1, CDH18, WASF4P, HYPK, SRI, PTPRO, PVRIG, GCH1, MXD3, HLA-DRB3, MRGPRX2, IRF9, SHF, RPS27, CERKL, RPL7P37, CEP89, RP11-112N19.2,
IP6K2, RPL21P10, OR7E121P, RPL39, SLX9, SPNS3, CCDC81, ETS2, RP11-240B13.2, RUMY3, RPL17P33, PKHD1L1, CUL1, CSF3R, RP13-235E23.1, SGCG, RLIMP1, TMEM230, C18ORF21, GABPB1, SH2D3C, RPL7P11, RP11-809N15.3, TDRP, WASH6P,
NUS1P1, BRDT, MPP4, TRAPPC14, SLC10A6, DCP2, PDCL3P6, TMT1A, NIM1K, PMAIP1, NUDCD2, ICAM5, DUSP28, SGO1, RP11-157L10.1, RPS20, MED25, CD300LF, KBTBD11, REEP6, CACYBP, HIKESHI, STX1B, PILRA, COX6B2
